apolipoprotein receptor binding
Rattus norvegicus, Gene Ontology annotations

Binding to an apolipoprotein receptor.

Identifier: GO:0034190
Parent terms: is a signaling receptor binding
Child terms with annotated genes: apolipoprotein A-I receptor binding (4)
Aspect: molecular function
Evidence codes: IEA electronic annotation; IPI physical interaction; ISO sequence orthology

Genes annotated directly (4):
- Kif5c (kinesin family member 5C): enables, IPI with Lrp8 PMID:11238452
- Apoa2 (apolipoprotein A2): enables, ISO
- Pcsk9 (proprotein convertase subtilisin/kexin type 9): enables, IEA; ISO
- Apoa1 (apolipoprotein A1): enables, ISO

Further genes annotated to more specific terms (3):
Abca12, Cdc42, Nr1h2
